GO term: positive regulation of interleukin-10 production
Species: Gallus gallus
Database: Gene Ontology annotations
Description: Any process that activates or increases the frequency, rate, or extent of interleukin-10 production.
Identifier: GO:0032733
Synonyms: positive regulation of IL-10 production; up regulation of interleukin-10 production; up-regulation of interleukin-10 production; upregulation of interleukin-10 production
Parent terms: is a positive regulation of cytokine production; is a regulation of interleukin-10 production
Regulates: positively regulates interleukin-10 production
Aspect: biological process
Evidence codes: IEA electronic annotation

Genes annotated directly: involved in, IEA (10):
- CD28 (CD28 molecule)
- IRF4 (interferon regulatory factor 4)
- STAT3 (signal transducer and activator of transcription 3)
- PIBF1 (progesterone immunomodulatory binding factor 1)
- IL12B (interleukin 12B)
- PRKCZ (protein kinase C zeta)
- TLR4 (toll like receptor 4)
- RBM47 (RNA binding motif protein 47)
- HSPD1 (heat shock protein family D (Hsp60) member 1)
- C1orf106 (C1orf106 homolog)
